# rno-miR-411-5p

Organism: Rattus norvegicus
Source: miRDB v6.0
Method: targets predicted by MirTarget, scored from 50 to 100; a score above 80 is most likely real

Predicted targets, score 80 to 90 (12):
- Angel2 (angel homolog 2)
- Cript (CXXC repeat containing interactor of PDZ3 domain)
- Crppa (CDP-L-ribitol pyrophosphorylase A)
- Elp2 (elongator acetyltransferase complex subunit 2)
- Fbxl5 (F-box and leucine-rich repeat protein 5)
- Nexmif (neurite extension and migration factor)
- Ogn (osteoglycin)
- Rab21 (RAB21, member RAS oncogene family)
- Spry4 (sprouty RTK signaling antagonist 4)
- Tmem185a (transmembrane protein 185A)
- Uba3 (ubiquitin-like modifier activating enzyme 3)
- Yrdc (yrdC N(6)-threonylcarbamoyltransferase domain containing)

Predicted targets, score 90 to 100 (4):
Acox2 Api5 Pxdc1 Sphk1
